ZKSCAN2 (zinc finger with KRAB and SCAN domains 2)
Homo sapiens, ChEA3 tissue library, retina

Content: genes co-expressed with the factor in samples of this tissue

Co-expressed genes (300):
ZNF532, MTMR4, ZSCAN29, ARK2C, LYSMD4, GABPB1, CDH20, PARP6, MBTD1, TMEM121B, CDK5R1, SEZ6L, KIAA0408, NOL4, TP53BP1, DCTN5, YPEL1, SH2D7, TCF12, LUC7L, GOLGA6L9, NOVA2, THOC1, ZNF821, ZNF711,
ASXL3, DNMT3B, PAK5, ZNF397, ULK2, GOLGA2P7, ADAMTS18, NCAN, ZNF521, SEPTIN3, RRN3P1, ARHGEF7, TSTD2, PCDH19, MEX3A, PTPRO, LUC7L3, WSB1, DACH1, GNG2, POGZ, PAFAH1B1, VASH2, ZSCAN2, DCAF7,
RND2, USP43, ARGLU1, RIMS3, MYEF2, NALF2, ATAT1, ZNF423, ZIC3, ATL1, ZSWIM5, XPR1, DNAAF9, STMN1, ZFP90, LRRN3, PIAS1, CACNG4, GTF2IP4, WDR48, LRRC37B, RP11-266L9.6, ZNF594, KIDINS220, DACH2,
CECR2, GTF2IP1, CD200, CTCF, SEMA6A, RPAIN, ZCCHC12, CASC3, MAPK8, MSL1, CCP110, ZNF528, C2CD5, TMTC4, RP11-182J1.14, SBK1, DMTF1, MAGEE2, ZNF738, KMT5B, CEP95, NCAM1, SMARCE1, SEMA6D, NCBP3,
CBLN2, NREP, CENPV, ZNF286A, TMEM35A, SLC7A3, TOX3, TMTC2, RAX, MEAF6, KIF5C, RHBDL3, ZNF781, GRIA2, ELAVL3, NUDT11, ZSCAN9, ZIK1, MLLT11, CHRNB4, OLIG2, SHISA7, FAM219B, ZNF154, PKIA,
KLHL14, ZNF512, TMSB15A, PCGF3, CBFA2T3, HMGN2P15, MMD, VANGL2, CELF5, SETBP1, ZNF776, GPR173, ZNF266, INSM1, FNBP1L, UBE2Q2P2, RP11-382A20.3, ANP32A, C14orf132, SMAD4, HNRNPDL, CRMP1, ABAT, SHF, CD24,
ZNF84, MUM1, RNF38, RBM5, RBM4B, SOX2, KLF12, KIAA0753, TEX14BP, SLC4A8, CXXC4, PIP4K2B, SHD, PHC1, TNKS, DLG3, MSI2, MLLT10, CLK1, RBM25, NRCAM, ZNF22, ANKRD10, SRSF5, RNF144A,
UBXN7, CRABP1, ZIC2, NEXMIF, ZNF300, CUX2, TRIM24, PAK3, VSTM2B, CADM3, NES, POLI, SETD6, DPY19L3, BACH2, CELF1, GSK3B, ZNF559-ZNF177, TMOD2, RP11-835E18.4, DCX, WDR19, RP3-403A15.5, ZNF559, RBBP6,
LIG3, TMEM169, NSG2, TIA1, CNR1, FXYD6, LRRTM2, NXF2B, SUGP2, ONECUT2, METTL3, PAXBP1, REEP1, ZFP1, IREB2, TRIM67, ZMAT1, PNISR, RP5-981L23.2, DDX17, STX16-NPEPL1, GSE1, BNIP3P9, ZNF833P, MKS1,
NBPF12, WASF1, MAGOH2P, NSD3, BRD7, SPIN3, SCML2P2, PTPRD, RFX7, PRRT2, SENP7, H3-3A, MYT1, CNTNAP4, ZNF551, GRIP1, ZNF117, MAP6, TUBA1A, CCNT2, VEZF1, FYN, CNOT6, EML1, SUPT7L,
ZNF232, GABBR1, MATCAP1, CASTOR3P, LSM11, INPP5F, ZCCHC18, CTD-3018O17.5, TCP11X2, RNF112, ZNF558, NINL, EPM2AIP1, MTERF2, TTC14, MTCYBP21, ILF3, CELF2, ZNF662, PREX1, DRP2, TEKT1, SMIM17, POU2F2, HNRNPA1,
NWD2, GDPD2, PAX6, ZNF609, RBM8A, SF3B1, SCN3B, PSD2, INA, RP11-437B10.1, SETD5, TCEAL7, DCLK1, HIC2, DDX39B, ZNF337, NR2C2, NXF4, DYNC1I2, FAN1, OSGEP, CTC-325H20.7, CELF4, GPM6A, EIF4G2
